Organism: Mus musculus
Source: Mouse Genome Informatics, Mammalian Phenotype annotations of single-gene genotypes

Genes whose perturbation gives this phenotype (1):
- Fads2 (fatty acid desaturase 2): Fads2<tm1Wst>/Fads2<tm1Wst> PMID:19172737

Phenotype: decreased thromboxane level
decreased concentrations of thromboxane, a lipid that has a role in clot formation (thrombosis)
Identifier: MP:0020111
Parent terms: is a abnormal thromboxane level; is a decreased lipid level
